# PMC5189935-pmed.1002201.s013.xlsx-HR-HER2- Deletion-5Q22 1 ERBB2

Organism: Homo sapiens
Source: Enrichr library Rummagene kinases
Set type: gene sets mined from supplementary tables of open-access papers
Resource: https://rummagene.com/

Genes (18):
CHD1 GIN1 SLC25A46 RGMB MAN2A1 EFNA5 MACIR FBXL17 TMEM232 ST8SIA4 PAM PPIP5K2 NUDT12 FER SLCO4C1 FAM174A SLCO6A1 PJA2

Study: PMC5189935
